# LINC01615

Organism: Homo sapiens
Source: Enrichr library lncHUB lncRNA Co-Expression
Set type: genes whose expression correlates most with the named gene across public RNA-seq samples
Resource: https://amp.pharm.mssm.edu/lnchub/

Genes (100):
- MMP14 (matrix metallopeptidase 14)
- FAP (fibroblast activation protein alpha)
- SERPINH1 (serpin family H member 1)
- KRT17 (keratin 17)
- VEGFC (vascular endothelial growth factor C)
- PSMD9 (proteasome 26S subunit, non-ATPase 9)
- TUBB6 (tubulin beta 6 class V)
- MEAK7 (MTOR associated protein MEAK7)
- PLAUR (plasminogen activator, urokinase receptor)
- CMKLR2 (chemerin chemokine-like receptor 2)
- ARSI (arylsulfatase family member I)
- FSTL3 (follistatin like 3)
- COL5A2 (collagen type V alpha 2 chain)
- COL5A1 (collagen type V alpha 1 chain)
- TM4SF19-DYNLT2B (TM4SF19-DYNLT2B readthrough (NMD candidate))
- MAP7D1 (MAP7 domain containing 1)
- SLC12A8 (solute carrier family 12 member 8)
- HTR7 (5-hydroxytryptamine receptor 7)
- MED10 (mediator complex subunit 10)
- CERCAM (cerebral endothelial cell adhesion molecule)
- PANX1 (pannexin 1)
- EFEMP1 (EGF-like fibulin extracellular matrix protein 1)
- RCN3 (reticulocalbin 3)
- OLFML2B (olfactomedin like 2B)
- ACOT9 (acyl-CoA thioesterase 9)
- DCBLD1 (discoidin, CUB and LCCL domain containing 1)
- DAPK3 (death associated protein kinase 3)
- THBS3 (thrombospondin 3)
- DUSP7 (dual specificity phosphatase 7)
- PLIN3 (perilipin 3)
- RIN1 (Ras and Rab interactor 1)
- HOMER3 (homer scaffold protein 3)
- KLC3 (kinesin light chain 3)
- HHIPL1 (HHIP like 1)
- KCTD11 (potassium channel tetramerization domain containing 11)
- SMCO2 (single-pass membrane protein with coiled-coil domains 2)
- ADAMTS2 (ADAM metallopeptidase with thrombospondin type 1 motif 2)
- OR5H14 (olfactory receptor family 5 subfamily H member 14)
- CKAP4 (cytoskeleton associated protein 4)
- PPP1R18 (protein phosphatase 1 regulatory subunit 18)
- GJB3 (gap junction protein beta 3)
- AP3S1 (adaptor related protein complex 3 subunit sigma 1)
- ANXA2 (annexin A2)
- SH3GL1 (SH3 domain containing GRB2 like 1, endophilin A2)
- TEX29 (testis expressed 29)
- ANXA8 (annexin A8)
- CLTB (clathrin light chain B)
- TICAM2 (TIR domain containing adaptor molecule 2)
- TENM2 (teneurin transmembrane protein 2)
- COL6A2 (collagen type VI alpha 2 chain)
- MARVELD1 (MARVEL domain containing 1)
- B4GALT2 (beta-1,4-galactosyltransferase 2)
- GJB5 (gap junction protein beta 5)
- SPHK1 (sphingosine kinase 1)
- COPZ2 (coat protein complex I subunit zeta 2)
- GPX8 (glutathione peroxidase 8 (putative))
- LGALS1 (galectin 1)
- TYMP (thymidine phosphorylase)
- ULBP2 (UL16 binding protein 2)
- AVEN (apoptosis and caspase activation inhibitor)
- FTSJ1 (FtsJ RNA 2'-O-methyltransferase 1)
- COLGALT1 (collagen beta(1-O)galactosyltransferase 1)
- P4HA2 (prolyl 4-hydroxylase subunit alpha 2)
- TM4SF19 (transmembrane 4 L six family member 19)
- TGFB1 (transforming growth factor beta 1)
- FOSL1 (FOS like 1, AP-1 transcription factor subunit)
- SNAI2 (snail family transcriptional repressor 2)
- IKBIP (IKBKB interacting protein)
- SFN (stratifin)
- METRNL (meteorin like, glial cell differentiation regulator)
- DSE (dermatan sulfate epimerase)
- AKIP1 (A-kinase interacting protein 1)
- BNC1 (basonuclin zinc finger protein 1)
- KRT14 (keratin 14)
- MSANTD3 (Myb/SANT DNA binding domain containing 3)
- TNFSF18 (TNF superfamily member 18)
- COL17A1 (collagen type XVII alpha 1 chain)
- ANXA8L1 (annexin A8 like 1)
- CAVIN1 (caveolae associated protein 1)
- LOXL2 (lysyl oxidase like 2)
- P3H1 (prolyl 3-hydroxylase 1)
- S100A10 (S100 calcium binding protein A10)
- TNFSF4 (TNF superfamily member 4)
- THSD1 (thrombospondin type 1 domain containing 1)
- GPR68 (G protein-coupled receptor 68)
- PDCD1LG2 (programmed cell death 1 ligand 2)
- CAVIN3 (caveolae associated protein 3)
- BDKRB1 (bradykinin receptor B1)
- OR5H15 (olfactory receptor family 5 subfamily H member 15)
- RPS6KA4 (ribosomal protein S6 kinase A4)
- PPP1R14B (protein phosphatase 1 regulatory inhibitor subunit 14B)
- CPA4 (carboxypeptidase A4)
- BMP1 (bone morphogenetic protein 1)
- BRMS1 (BRMS1 transcriptional repressor and anoikis regulator)
- FSCN1 (fascin actin-bundling protein 1)
- PLSCR3 (phospholipid scramblase 3)
- BGN (biglycan)
- RHOD (ras homolog family member D)
- COL6A1 (collagen type VI alpha 1 chain)
- S100A2 (S100 calcium binding protein A2)
